Organism: Caenorhabditis elegans
Source: WormEnrichr library GO Biological Process AutoRIF Predicted zscore
Set type: genes predicted for the term from their co-expression with genes already linked to it

Genes (200):
kin-1 twk-2 dgk-1 ptl-1 cst-2 bug-1 K09F5.6 C03H5.6 egl-2 plc-1 ten-1 unc-26 dpy-21 dep-1 ilcr-1 gbb-1 M02E1.1 unc-7 unc-73 lrch-1 unc-2 nep-11 F28E10.1 sma-9 mpz-1
unc-53 jnk-1 cam-1 tub-2 unc-9 nhr-119 nhl-3 lin-59 kpc-1 gfrl-1 F28C1.3 sipa-1 pde-1 sul-2 rpi-2 ncam-1 C24A8.6 unc-64 frm-3 zag-1 unc-44 kvs-3 B0198.3 miz-1 slo-1
Y53F4B.12 myrf-2 daf-1 mca-3 nrx-1 jph-1 jac-1 vab-1 gap-1 lin-14 Y43F8C.3 ist-1 unc-49 sax-3 sor-1 tbc-8 olrn-1 vab-15 attf-4 nlr-1 set-16 madd-2 unc-34 sea-2 unc-18
ddr-2 fkh-7 fmil-1 mfsd-6 magi-1 lit-1 shn-1 nsy-1 tmc-1 rga-9 H10E21.5 chd-7 unc-31 mgl-2 egl-27 egl-10 qui-1 dyn-1 unc-16 vps-50 cdh-1 F46H5.4 unc-70 dmsr-8 T04C9.1
unc-13 gpcp-1 wdfy-3 unc-51 syg-1 nlg-1 lrk-1 pitp-1 trp-2 ebax-1 xbx-5 nhr-157 tpa-1 tax-6 cfi-1 jip-1 lrp-2 pry-1 hda-4 zoo-1 hif-1 F10E7.9 plx-2 egl-8 unc-10
apa-2 F39C12.1 nrsn-1 ckr-2 mdt-15 rbc-1 zfp-1 rbf-1 unc-80 aex-3 rgs-6 dyc-1 sup-37 Y64G10A.7 fln-2 dpy-23 atg-2 zfh-2 mml-1 camt-1 rimb-1 frm-7 K10C3.4 cest-19 frm-8
pde-3 cbp-1 gpa-7 Y54G2A.26 spc-1 inx-1 pqn-65 sym-4 W06H8.6 dnbp-1 R04E5.8 nhr-88 rig-1 dgk-3 mef-2 ida-1 coh-1 ptp-3 grk-2 dip-2 daf-8 pqn-15 aat-3 rpm-1 DH11.5
grk-1 daf-4 ser-3 tol-1 mig-38 cls-3 toe-4 Y39G10AR.11 unc-33 gpb-1 ptp-1 trk-1 unc-103 unc-79 plx-1 gei-8 let-526 ldb-1 din-1 lin-17 elks-1 hlh-30 F32B5.7 sdc-3 scd-1

Gene list: positive regulation of Notch signaling pathway (GO:0045747)
